# aggressive periodontitis 1

Organism: Rattus norvegicus
Source: Alliance of Genome Resources disease annotations
Evidence codes: IEA electronic annotation

A periodontitis that has material basis in homozygous mutation in the CTSC gene on chromosome 11q14.

Associated genes (1):
- Ctsc (cathepsin C): implicated via orthology, IEA based on CTSC (Hsa)

Identifier: DOID:0061237
Synonyms: juvenile periodontitis; PDON1; prepubertal periodontitis
Parent terms: is a aggressive periodontitis
